Organism: Homo sapiens
Source: Harmonizome dataset TISSUES Curated Tissue Protein Expression Evidence Scores
Set type: tissue
Association: protein-tissue associations by integrating evidence from manual literature curation
Measurement: association by literature curation

Genes (2166):
ACTC1, AHSG, CHMP4A, DCDC1, CLDN14, ARMC12, ADAM15, DDHD1, BCL2L13, AQP3, DEFA1B, ABCC10, CCL15, BAP1, DAZAP2, ARAF, QTGAL, BTN3A3, CREBRF, ABCG2, ATRN, C4B, COX6B1, CSTF2T, AMOTL1,
COX11, CSN1S1, ATL2, B3GALNT2, CWC15, ATAD1, AKR1C3, CGNL1, AJUBA, CYP8B1, C16orf46, CHTOP, COL6A3, CEACAM21, B4GALT1, CD70, BICD2, CYP2C9, ATP6V1H, CCT8, CAMK2B, ABHD17A, BFAR, AGMAT, BCL2A1,
AKAP3, ANP32A, ADAMTS5, CCZ1, BCAS3, APOLD1, CSGALNACT2, APAF1, ACADS, DMRTC1, DDX11, DAZ2, BUB3, AMACR, AMPH, ACSL3, ABCB5, SPMIP6, ACOT12, DAZ4, BCAS4, CDH24, ACTR8, ALDH9A1, CHID1,
AHI1, BIRC7, CPSF3, ABCB4, CORO1A, CUL5, C1QBP, COTL1, ALAD, COX7A2, CAPZA2, CDS1, ACVR1B, ARNT, ATP1A2, ATPAF1, ACT, BRD9, C19orf12, COX6A1, ARHGAP5, DMRTA1, ACTBL2, DCT, DCBLD2,
ADAMTSL1, CMTM5, CYB5B, ADGRF4, CCDC90B, CSTF1, CDK5RAP1, CATSPER1, ACP4, CCT6B, CD48, CTSZ, C2orf69, C6orf58, CPO, C1S, BACE1, ADAMTS20, AGBL5, ATP8B1, SOFU1, CTAGE8, CMPK2, ATAD2, C1RL,
CDC42EP4, COASY, BCL2L10, DDX27, ARMC9, CSNK1A1L, DNAH17, CEP162, CFAP410, ABCA13, ATP6V1A, ADGRG5, ATP5PF, CHPT1, CLPS, AURKB, CDC7, COL5A3, BRCA1, AK2, ANKH, CA14, ABCF1, CHP2, ATF2,
ARL6, CEACAM7, DDX42, DHX33, CTBP2, COG2, CCDC14, CCL25, ATE1, DNAJC10, APOC1, CGREF1, CMTM4, ASMT, ASCC3, CCNB3, ADH1A, CPN1, CLK4, ASGR1, CFL1, ABHD4, ACE, BMPR1B, AMY1A,
ATP5MG, ANKRA2, CTDSPL2, CTSC, CDIPT, DMC1, ABLIM3, AKTIP, CEP97, ADGRE5, CYP20A1, CLIC5, BRDT, ATP9A, CXCL5, ALDH3A1, CDK2AP1, CPAP, ARID2, CHD7, CLCN5, ATG2B, C2CD2L, CDC42, CKAP4,
ALDH5A1, BOLA3, CYB5R3, CYP7B1, CDCA8, APCDD1L, CBLL1, ASB3, CHD1L, ADK, CCN2, BBOF1, ADAM28, COLEC11, ALG13, CGA, ANAPC7, CST6, DCN, CLCN2, ANGPTL6, IFT38, CYP2C19, BOD1L1, CTDSPL,
BDH2, CARHSP1, ARMH4, ADGRG6, CYP4A22, DLG4, CACNA2D1, DENND1C, ABCD3, AFF2, CELSR1, ABCC3, DEDD2, ATP8B3, GPAT3, CREM, CFHR2, AGTRAP, ADD3, CWF19L2, C8A, CWC22, BTG1, DENND6B, DNAJA2,
CD2BP2, ADORA2A, CHST9, CCR8, C8orf44, CEL, COA6, CHD5, AGA, CD1D, DLEC1, BPIFB2, CDC20, C9orf72, CALCOCO1, CEP41, BRI3, ABHD12, CXCL8, BAG6, AP3B1, B4GALNT2, CAT, DDX28, ZNG1A,
CCNDBP1, BDH1, BAZ1B, CAPS2, ADAM20, CTTNBP2NL, DEFB107A, ARSA, ALDH1A3, BAAT, AURKAIP1, AP3M2, CDK19, BAG2, DGAT2, INTS11, AHCY, ADPRH, C2orf15, ANKRD13A, BCAP29, CLEC7A, C1QB, BCL6, ARL2BP,
RUSF1, LINC02903, ADO, BUD31, AIFM3, DLD, GCNA, ACTR6, CCL23, ARF1, CNTNAP3B, CHGA, CTSO, ABCB6, BCAP31, DNAJB1, CNOT8, CLEC12A, BIN2, CDKL3, DCAF13, AK7, AIF1, ARRDC4, ASCL1,
ABCD2, DARS2, CASC3, DGKH, ABHD16A, JAML, CAPSL, ACSS1, CTHRC1, C5orf15, ANPEP, AKR1C8, COIL, ARHGAP22, CRIPT, DGKG, DGKE, ASZ1, CCNB2, MIA2, DDX25, AMDHD1, CDK15, AGPAT3, DCST1,
CTCFL, CYP4F11, ADM2, CSAG2, DNAJB11, EMSY, CIB1, CYB5R2, ARIH2, ARAP1, CDC25B, APLN, ADCK5, CNIH2, CEP135, CLGN, BSPRY, CSMD3, AVEN, COA5, ADAM21, COQ8B, CTBS, DNAH11, ASPM,
DCAF11, ARHGAP44, CERS1, AMFR, AP1M2, DIS3L2, DNAH10, BMP8B, ARHGAP11A, CCK, DDX31, CSMD2, SPOUT1, ABCA9, PRMT2IP, CNOT7, DENND2A, CLEC4M, ANTXR2, CCNYL1, BAHCC1, APLP1, ATXN7, C12orf57, CHRNA1,
BHMT, DENND5B, CHRM3, CBX1, BTG4, ANGPT4, ARID4B, CD72, CNPY3, CALM3, BST1, B4GALT3, DCTN4, ARL13A, APP, CLIC4, CLRN3, CTSS, ARL4D, ATP1B1, CIART, AIFM1, ASNSD1, CAPS, ADAM10,
ATOX1, CBX5, CYP21A2, CDAN1, CFB, BSND, APOL3, MAIP1, BRSK1, CXCL10, CXCR3, DHX29, DDTL, DDIAS, POLR1G, CPXM1, BZW1, BTBD1, CIAPIN1, CLPB, AKAP1, CHMP5, ASB5, ABI3, CYB5R4,
CACFD1, APRT, AKT1S1, AIMP1, AP1AR, CBR1, AIDA, DNAJB8, CCDC92, CNN1, ADARB1, CDK17, C19orf18, CCM2, ASRGL1, CTSF, APOA2, ATP6V0D2, CNNM1, COX7C, ARL14EP, AKR1C1, CD14, CNTN3, CDC42EP5,
AOX1, ARID3B, ACTA1, ADNP2, CCDC51, DDX3Y, ARL4A, ATP5PD, DDX47, COL14A1, CCDC167, DMRTC2, ATP5F1E, CCDC91, CPT1A, CRP, CA9, CLEC10A, CELF2-AS1, ARHGAP20, APPBP2, DCTN5, CHDH, ACP6, ANGPTL3,
CYS1, ARSF, ASPN, CHMP4B, CLDN19, CNTROB, ATG4C, C8B, ACACA, ARHGAP12, AP5S1, POPDC1, ABCA7, CFHR4, CPE, ASF1B, DDI2, ATP1A4, CCT3, DHRSX, CTSH, DDX55, ANO6, CDK5RAP2, CYP4V2,
DIS3L, CCAR1, DMRTB1, DMRTA2, COPG1, ABCG5, CCDC62, ACACB, ACTR10, CYB5R1, CDH3, ALDH1A1, AKR1D1, CMA1, BARHL1, ANO10, BTG2, CXCR4, CUL4B, MICOS13, FSAF1, CACTIN, CAMKV, BPHL, ATP2C2,
ATG10, ACOX2, CRAMP1, AVPI1, CYP3A5, CSNK2A2, APOM, ATP8B2, AK5, DAAM1, CPSF6, CENPP, AKR1E2, AAMDC, CDC14C, CYB5A, CYP4F2, CALB1, CD40, CASK, CPLANE1, ACTL9, CFD, GRK2, CYB561,
DNAH3, ARFIP1, C19orf33, AGTR1, DHX35, IRX2-DT, AKR1B15, DHDDS, CYBB, CADM1, APOA1, C3, CYP11B2, CHEK2, AQP9, CAND1, B3GAT3, COG5, CCT7, ANXA6, COPS4, CTNS, ADGRL2, CIRSR, CRYGB,
C9orf57, ADAMTSL5, ATPAF2, CCDC134, AKAP4, CHD3, CRLF3, CLDN15, ASB14, CRYZL1, CFAP70, DHRS12, CCDC25, CHEK1, ATG7, ARF6, DDT, AHRR, ASMTL, ANXA5, BRD4, CTNNA3, AASDH, BRAT1, CTDP1,
CPNE4, VPS50, CYREN, ACTN4, CACNA1G, CLN6, CDKN2D, ABCA3, DHX16, ALPK2, AARS1, CUL2, CEP85, CNPPD1, AGBL2, ARL6IP5, CD1A, COPB2, CD59, B3GALNT1, CAD, ARHGAP19, CTU1, CTSA, ACSL4,
ACADM, DLGAP1, CSTF2, ARHGEF12, ASCC1, ALB, ALDH7A1, ARHGEF19, CD96, DEFA3, ANG, ABCA6, CCNL1, ALDH1A2, DNAJB14, CTAGE1, CRISP2, GSDME, AP3S1, AKR7A2, DIAPH3, CCSER2, ANP32E, DFFB, C1QTNF3,
DHCR24, CYP2E1, CHFR, CEP170, CCNF, ANXA7, DDX3X, CD99, ANP32B, CYP2C8, BCL7A, CHST3, DEF6, ANKRD34A, CES3, COX16, CDIP1, DEAF1, B4GALT5, APPL2, CPM, C2orf66, CDKN2AIP, SPACA9, DBP,
CBFA2T3, CSN3, CA12, CD5, DIRAS2, ANKRD26, DEFB106A, CRLS1, CCKBR, CLU, CNOT6L, CPA4, BCHE, CAPN2, ATRIP, CATSPERG, CFAP58, CCDC9B, BOLA2B, CH25H, ACR, AGAP2, ADRM1, BCOR, ACTG2,
SPEM2, ARL17A, DEPTOR, AP3D1, CTAG2, CD68, CLCN3, CYFIP1, CTXN3, TERB1, AKT1, ARHGAP26, CRISPLD2, CCL20, APMAP, CIDEB, KASH5, DAP3, ALDH3B2, C18orf54, CDCA3, CSTF3, CD151, ARGLU1, CABYR,
CEP128, CLINT1, CCNI2, ADAM18, ACIN1, CCDC88A, DENND1B, AMY2B, CFAP263, ATG4A, BOP1, ACSM5, ANKLE2, CELA3B, CD109, CEP76, CRCP, DHRS1, CFAP298, AR, CDK7, C9, CERS6, CLPTM1, BMI1,
CDC42EP2, DLK1, CREB3, B3GNT1, AVPR1B, ABCD1, CLASP1, ARHGAP1, ATG13, BOLL, CD36, ADIRF, CKS1B, ARHGAP8, CYB561D2, A1BG, DDC, CUL9, AREL1, AK8, DNAH6, DNAJA1, BBX, ATAD3B, DENND2C,
ARL4C, ATG16L1, CERKL, AK6, COQ9, ATF7IP, ARRB2, CNOT4, BOLA2, ALDH1B1, ANXA8L1, AP1S2, CPVL, COX8A, CAMP, CALCB, ACAD10, DMRT1, BCL2L14, NAXE, TEKTL1, AZI2, ASIC4, BMX, ACMSD,
ABCA5, AQP1, DBN1, C1QTNF9B, APOD, CAPN1, ADH1B, ALDH8A1, DAZAP1, BCL11B, AMOTL2, ADA2, ARFGEF1, DKK3, CDCA5, DMRT3, DNAAF3, ARHGAP17, CCL22, C20orf141, ATP12A, COX7B, CPEB3, ALKBH1, FAAP20,
CAPN5, COL13A1, CHURC1, ADAM8, ACSBG2, CDS2, CEACAM8, CLMN, ABT1, DAZL, ANKRD23, CC2D2A, DMD, COLGALT1, BECN1, DBNDD2, DCPS, BST2, ATF6, CPXM2, BTN3A2, ATL3, TMEM268, ARHGAP42, APOBEC3G,
ACSM6, CMTR2, CLIC1, COPS7B, CYP4A11, CSTL1, BRF2, CFHR3, C6orf120, CTNNA1, DNAH12, CLDN10, AURKC, CLCNKB, ACKR3, AK3, CDH1, CCNO, CNIH1, CRYAB, COL4A4, AATF, CDK5RAP3, CKM, DERL3,
CRYGD, DHX32, AFF3, COG7, COL18A1, ANKRD7, RIGI, CDHR1, ASCC2, ADRA2A, AGTR2, ANKS1B, ABI3BP, ATP6AP1, COA7, ARPC1A, CNTN4, CCAR2, CSNK1G2, CCNG1, CAPN14, CTSL, CRYBG1, CCL16, BABAM2,
C14orf93, CHAD, ACSL1, CCDC110, ABCC6, ACSM3, DEFB106B, CDC42EP3, ACER3, CYP27A1, CTRL, COMMD5, DHRS4, CBFA2T2, AHR, BPIFA3, ALDH18A1, APOA5, CNKSR2, DMRTC1B, DDX4, ATP5MF, DNAH7, TCIM, CTH,
DHX57, CADPS2, ABHD1, CTPS1, CCT2, AZIN1, CDK13, BAIAP2L1, CABIN1, CYP2A6, ARHGAP27, DEFB108B, C1GALT1, CXorf66, LRMDA, CDH6, APCS, CYLC2, ABCC8, BLVRB, B4GALNT3, AHNAK, CCND3, ANK3, AGRP,
ACVR2A, CLTCL1, CDK5R1, DHX36, C10orf90, CNNM4, COA8, ACYP2, CSNK1G3, APEH, CREG1, CCNI, SGF29, AP1M1, CC2D1A, CD180, CRELD2, BCKDHA, ART3, CPEB1, ARPC4, CEP85L, COL6A5, CEP192, ATP2A3,
DCST2, ALAS2, CNOT2, DCAF16, ATP6V1B1, CORO7, ATP5MC1, BLOC1S6, DNAJC1, ARHGEF10L, ASXL2, DEDD, CT83, ATP11B, CIB4, ANKRD28, CYP2C18, ATP4B, ACP3, ATP5F1A, ABCA1, AGAP1, CXCL14, ADCY5, DCAF7,
CDK8, COL4A2, COX4I1, DNAH2, BEX1, CDC23, CDK1, ADAMTS7, SPATA31H1, AGR2, CARS1, ATP6V1B2, DLGAP2, CS, AUNIP, CC2D1B, DCTD, DCAF4, CARNS1, CFAP45, ABCC5, CLTC, ANAPC5, BTBD7, C16orf78,
COPE, BNIP1, APRG1, C18orf32, ATG4D, VPS35L, CPA5, C6, ARMC10, ALKBH6, CMC1, ARHGAP11B, AGRN, RTRAF, COBLL1, CCNH, DCP1B, ARHGEF26, DBF4, GPAT4, CALCR, CUX1, CPB2, DHODH, CST1,
ADPRM, CAND2, CILP, CEP290, BCAR3, BCL7B, ATP5IF1, AKAP5, ASB7, DFFA, CLDN5, DMBT1, COX18, C4A, BFSP1, CTNNBL1, BRMS1, B3GLCT, CACHD1, CHTF8, ATP5F1D, BUB1, DNAJB4, CD5L, CMAS,
ARMCX1, CHAMP1, SLF1, ARL8A, WHRN, CABS1, AKR1C4, CCL19, CEPT1, ARHGEF3, ADH5, DEK, CCDC39, ALDOA, COX5B, COG4, CNN3, ALYREF, CASP8AP2, ACSL5, C2CD3, BLZF1, CHMP6, C1QTNF7, CAV2,
DHX40, AHCYL1, CAP1, ALS2CL, CIPC, AAMP, ARHGAP9, ACADVL, CETN2, CYP2R1, DMRT2, C2CD2, CHAC1, COQ10A, JHY, CNOT11, CALML5, CD69, CYTH1, COQ6, ASB2, ADAT1, BGN, ASL, C8G,
CELA2A, CXXC5, CCT5, BTG3, ATF7IP2, CES2, DDX1, CFLAR, CACYBP, AGBL3, WASHC3, AKAP12, DENND4C, CYP4F12, AQP6, ABCA10, AXIN1, CBS, DCLRE1B, BAGE2, BANF2, DECR1, BRD2, CMYA5, CHD8,
ATP5ME, CTNND1, ACOX3, CHAF1A, CASR, GET3, CD24, ABHD14B, ASPHD1, CDH13, CLEC2D, DUSP15, CCL21, CSAG3, DERL2, DDX43, BLVRA, ANKRD20A3P, BAZ2A, ADAM33, CDCP1, ASXL1, CRELD1, BSG, ADAM19,
DIO2, CDY1B, CD99L2, C1orf56, DIXDC1, CBLC, AP2M1, CDK16, ARHGEF39, DDX54, CYYR1, AK9, ANKRD13C, CCL14, AQP8, ACTR1B, CYB561D1, CCIN, CD55, AHNAK2, COX20, BABAM1, CAMK4, CLCNKA, CD302,
ABHD6, CNDP2, BRCC3, ACTG1, ADSS2, C1GALT1C1, DBNL, DAB2, COQ3, AOPEP, ARFGAP1, TLE5, ADAD2, AUH, CTSW, CINP, CALD1, CHCHD10, CD82, DNAJB6, CCDC70, CMTR1, CYSRT1, ATMIN, BCAR1,
ATP10A, DNAAF1, CELF1, ATP5MJ, ALKBH3, CAAP1, CLDN9, COL6A2, ANKIB1, APOL2, BMP1, CTNNA2, DIP2C, CHRDL2, DAPP1, CHST4, DDX39B, CRYL1, DAW1, ADAD1, CPS1, ASIC1, ATP13A1, ATP2A1, DAZ3,
AZU1, BAZ2B, DNAH8, ARF5, CD320, CDH2, ACOX1, DDX10, BTAF1, CECR2, BIRC5, C1QTNF9, ALAS1, ADA, ATXN7L3, ATF5, ADRA2C, CLDND1, DDX20, BACE2, CENPI, CALM1, CDC25C, CENPS, DHRS2,
INTS13, CD38, BCO2, CTPS2, BPIFA2, ARMC1, AOC3, COMMD4, CXADR, CFHR1, DEFB119, ANTXR1, DEFB124, BRME1, FAM194C, CEACAM6, AKT3, DCAF15, COL12A1, ATAD3A, DLAT, CAPZA3, ZNG1E, CD7, DMAC2,
CASP8, CTSD, ABHD17AP1, ABHD14A, CEP104, CGGBP1, ATXN2L, DIS3, ATP5MC3, C1orf115, CA11, CENPW, ARHGAP35, DAOA, CATSPERD, ACSS3, ANKRD27, CSPP1, ADCYAP1R1, AASS, KYAT1, CEP70, BRAF, CRYZ, CYP4F22,
ABCC4, DDX52, DIO1, CCNA1, ATP9B, AGBL1, ADSS1, ADM, AGK, DEPDC1, ABHD12B, CYP19A1, CHD9, CCDC136, BCLAF1, ADAM2, CD9, CUL1, CD74, ATG9B, APOL6, BAHD1, CDCA2, AKAP13, ALKBH2,
ABHD2, ACAD11, CLDND2, ABCB8, CYGB, APOL4, DECR2, GOLM2, ADAM32, CAMSAP3, DBT, ACSM2A, MTRFR, CD44, BIRC8, ANKMY1, ARL1, C16orf89, CAB39, CACNA1D, ADGB, ASPSCR1, CLK2, DEPDC5, ARL8B,
CPT2, BAG1, CPT1C, DEUP1, DHX38, CAPNS1, CBLB, BLOC1S2, API5, DNAH5, ATG2A, CENPQ, CBX3, ABCG8, ATXN10, AKAP14, CLPTM1L, BICDL1, ODAD1, BRMS1L, COMMD1, COX7A2L, CCL3L1, BBC3, ATG9A,
ALKBH5, COPRS, CD274, CHRNA3, DIDO1, ADORA3, C4BPB, DGCR8, CYP39A1, AMHR2, LTAP1, CRY1, DEPDC7, CARD17P, CCP110, DISP1, DDX19B, CDADC1, CYP1A2, CLASP2, CLDN8, CYP3A4, CAPN11, CRTC3, APBA2,
CXCL6, CASKIN2, DAZ1, DKKL1, CCR6, CSRNP3, DGCR6, BLID, CMTM3, CERS2, COBL, ARPP21, BTC, BCL9L, GATD3, AIF1L, HIKESHI, CEP164, CAMK1D, AIG1, COPS2, DEFA1, CHSY3, CASP9, ALG2,
APCDD1, APOC3, BARD1, ADCYAP1, CDA, ANKMY2, BTBD2, BNIP3L, CD46, DCP1A, CA2, CPA2, CYB561A3, ALG5, ADAR, CSE1L, BCL2, CXCL1, ARSB, ATP2C1, DAO, CCZ1B, AFAP1L2, CFAP65, CYP4Z1,
CARD8, ACRV1, DLC1, CCR2, CLPX, ALG14, CRACR2B, CSN2, CTSB, CANX, APLP2, BLOC1S3, CASP10, ARHGAP4, CELA3A, ARFIP2, CABLES1, CCDC66, ADAM7, BAZ1A, CYP4F3, ADH6, CYSLTR1, APOBEC4, CFAP68,
CEP72, BEX2, DCTPP1, CTAGE4, CPQ, CCDC87, ADAMTS17, CCNY, CERS3, CLNS1A, AURKA, CITED2, RHEX, DEFB132, ACSBG1, DDR2, DGLUCY, B4GALT7, AMY1B, ADGRF2P, CEP170B, CDKN2C, ADH4, DHX30, AQP12A,
AMPD3, ASGR2, ATP1B2, CST3, APC2, CACUL1, CMKLR1, CAST, AIRE, DEFB118, CRISPLD1, CDY1, CYP3A43, AGPAT2, DEPDC1B, ODAPH, CNOT3, BRAP, BCL2L11, APBB2, BAG3, CRHBP, CKAP2L, DDX46, COPS5,
CARS2, DEFB107B, AP4E1, CDK14, DNAJB13, AAAS, CCRL2, APLF, CNBP, AMY2A, ALDH6A1, CDNF, CNST, CTC1, CALR, CDKN1B, DEF8, CYP2B6, CRHR1, DNAH1, CCDC6, BMP5, CETN1, ACTL6A, ANGPTL4,
ACTB, PCOTH, COX6B2, ANGPTL1, DDR1, COA3, RMP64, COL4A6, CA5B, ANAPC2, CST4, CEP19, ACSL6, ARHGEF10, ACTR5, ARG2, DGKD, C2, BBS5, ANKRD37, ADAT2, DNAI1, AMBP, CKAP2, CD164,
CYP2U1, ALDH3B1, CCPG1, CRYBG3, DKC1, CYTIP, ACE2, CLEC3A, ADAM30, CASP4, CPZ, CCDC126, ANKRD49, CFI, DDIT4, BTD, ARHGAP10, CSNK2B, CDK12, CHPF, B3GNT6, ABAT, ARHGEF7, ASB4, CHIA,
CALCOCO2, ADGRA2, ART5, CD1E, CTRC, CHCHD4, CSF1, ASPA, ADI1, ACTR1A, CERCAM, BRD8, CHIC1, ATP2A2, ACAA1, CRBN, CLUH, CD63, APIP, CDC73, AASDHPPT, BTBD6, AEBP2, CDK11A, DCUN1D3,
CSRNP1, ANAPC11, CACNA1H, BTBD9, CNOT10, CCL2, CXCL11, AADAC, CDYL, ATP7A, ASAP3, ADD1, CLEC4E, CHMP7, ATIC, BRF1, AKR1B10, AGL, CPB1, CLDN2, ACTL8, AKR1A1, DMTN, ANLN, ADGRL4,
ARL5A, ARHGAP36, ANAPC15, ATP7B, BIRC3, AP5M1, CNOT1, CEP44, C1QTNF6, DDX53, COLQ, C5orf46, ACBD4, DDAH1, CPSF1, CPN2, ADRA1A, ADAM11, FAM241B, CFHR5, COL23A1, CES1, ABCC12, CCL18, DEFB125,
DDX60L, CD276, ACLY, CEP57, COPB1, AKR1C2, CXCL12, KNL1, C3orf18, CHMP4C, CCDC59, DMTF1, C4BPA, CATSPERE, ABHD15, CCT4, AP1G2, MTNAP1, ACOT4, CANT1, ANXA8, CD163, CEP170P1, ACAT2, ERG28,
APOB, DAD1, ACOT11, ACTR2, AQP5, CETP, AEBP1, CALCA, CPA1, AKIRIN1, ATG12, BKGD, CHRNA7, CDK5, ODAD2, AZGP1, C11orf87, ASTE1, CD3E, COL6A1, ATP6V1E2, DIP2A, ASB9, ABCC13, COQ2,
BTRC, CA5A, B2M, C1orf87, NAXD, APOH, ADGRG1, ABHD11, ACTL7A, DHRS9, CUL3, COPS7A, CCL27, ANKRD13B, ARL15, AVPR1A, CHRNA2, CPNE2, ASXL3, AP2S1, ARSL, CDR2, CENPU, CTRB1, CEP95,
APBB1IP, CST9L, CSRP3, AMY1C, AANAT, CEACAM1, CYP51A1, ARIH2OS, BEAN1, DCXR, CARD10, CDH16, CMTM1, DALRD3, CASZ1, CYTH4, ASB17, ACAP1, ASNS, ANAPC13, C1orf159, SPACDR, ACP2, ARHGEF6, DIPK2B,
AFM, CETN3, ALDH4A1, CAP2, CDC42EP1, CCDC47, CRY2, CRYGS, CEP112, ATP6V1D, AVPR2, CALU, BPTF, CXXC1, CAMSAP1, AKIP1, CD2, ACOT9, DNAJB12, ARL17B, ASPG, COA4, BCAS2, CYP3A7, ACOT1,
CST8, CHRFAM7A, ANKFY1, ALDH2, ARV1, ARMC3, DDHD2, CA1, DHTKD1, BBS4, CLCN7, ADGRA3, BBOX1, AMPD2, C3P1, CD4, CENPF, CAMK2D, CFAP20, CRTAP, ATP5F1C, ACTRT2, COQ8A, CAMK2N2, COCH,
ANAPC4, COX17, ACBD3, ACTRT1, CDO1, CIZ1, RLIG1, ABCA8, TMEM266, ATP11C, DLG3, ACBD5, CEACAM19, BBS1, ALG1, CLEC1B, C11orf68, ASPH, DHX15, ACADSB, ATG4B, AACS, DNAJA3, ANKRD11, CLCF1,
FIMP1, AFMID, ATP6V0A4, CLDN7, ATP1A3, CYP27B1, KAT14, CEP152, CD47, ACAD9, ARG1, DENND6A, DCAF17, CD300LG, CHGB, CHST14, AOAH, AQP11, BHMT2, BANK1, CTLA4, DHH, APH1A, AQP2, ALDH3A2,
COL4A5, CAPZB, CSDE1, ANO4, BCR, DNAAF19, CLEC4G, ADAM5, ADRB2, ADCY10, CDY2A, ATG5, ACTL7B, DDI1, AKR7A3, ANKRD12, AGPS, C9orf78, ARHGEF40, CDC42BPA, ADAMTS13, AKAP7, ATP6V0B, DNAI2, APOBEC3F,
CTSV, HDHD5, ASB11, BRS3, CD163L1, CD247, CYP27C1, ARHGAP30, ACAA2, ACYP1, ATRAID, A2M, ACSF2, AS3MT, CYP7A1, DEFB126, COX5A, ATP6AP2, CACNA2D2, COXFA4L3, ADPRS, ATXN3, CDKAL1, ANKAR, DEFB129,
C3orf52, CA13, AMZ2, BRWD1, AKNAD1, CTNNB1, CFH, AP3M1, APOL1, CST2, BMPR1A, CALM2, BPIFB1, ANKRD17, CCDC180, CCNT1, CPD, AKAP8, CEND1, BCL7C, DHCR7, AGTPBP1, CDK10, CTTN, ASB15,
ABI1, DLG1, ARHGAP33, CPSF7, CMC2, CYP11A1, DCAKD, BOD1, ABHD10, CARF, CATSPER2, ADAM9, CPXCR1, FLACC1, ANXA11, CMTM6, A1CF, DEFB128, CDCA7, COMP, CST5, ARMCX4, CAPG, ARFGAP2, CCDC86,
ANXA4, AGT, ARMCX3, AFAP1, CYP4X1, AUP1, ATP8A2, ALCAM, ANKRD46, AGFG1, DIAPH1, CRB3, ABLIM1, CTNNAL1, CDH12, ALMS1, CPSF2, AGXT2, CLCA4, COL9A1, DNAJA4, C3orf38, CHKA, ADRA1D, C1orf198,
DDIT4L, CYP2D6, CFAP52, ATAD3C, ATP5PO, BCKDHB, CREB1, C1R, CENPE, CMPK1, CSTA, CMTM2, AMBRA1, CYTH2, ADAM29, DCAF12, ABCC11, CYP2J2, CALR3, BZW2, ASIC3, ANKS4B, AGXT, COL17A1, COL3A1,
CCNP, CNNM3, CEACAM5, CLDN12, DKK2, CDC14B, DEFB1, AQR, CA7, C1QA, CHCHD2, CCDC40, ASS1, CD27, CEP120, ABCA12, BACC1, BCLAF3, ANAPC1, DCAF6, COL4A3, ARPC2, CEP63, ALPL, ACSM2B,
BDP1, ASAH1, ARFGAP3, ZNG1C, DMPK, CXCL16, COL6A6, DAGLB, BAGE3, ADPRHL1, DDX24, CNNM2, ADPGK, DCAF10, CUL7, CYLC1, ANGPTL2, DHRS7B, DIPK2A, ANKEF1, AHCTF1, ACOT13, BMP2K, CCDC181, ANO9,
ANKRD20A1, ARSK, B3GNT7, ARHGEF28, CEBPZ, CALML4, BYSL, APOC4, BIRC2, CCNL2, DEFB127, C11orf52, ADCY6, DNAAF5, ANKRD6, ADGRE1, BAX, ADHFE1, CRLF2, BMPR2, ANO1, AP2B1, ALKBH7, ARSD, CXCR6,
APOBEC2, AP2A2, CCDC107, APOBEC3D, AIMP2, BTN1A1, ATP5MC2, ANXA9, CTRB2, AHSA1, APOF, ATP6V0A1, CTDSP2, CNEP1R1, CP, DDX11L8

Set: gland
A cell, group of cells, or organ of endothelial origin that selectively removes materials from the blood, concentrates or alters them, and secretes them for further use in the body or for elimination from the body. (BRENDA Tissue and Enzyme Source Ontology, BTO_0000522)
